# regulation of protein ADP-ribosylation (GO:0010835)

Organism: Rattus norvegicus
Source: miEAA, GO Annotations indirect mature

microRNAs (1):
- rno-miR-25-3p
